Disease: temtamy preaxial brachydactyly syndrome
Species: Drosophila melanogaster
Database: Alliance of Genome Resources disease annotations
Description: A syndrome that is characterized by brachydactyly, hyperphalangism of digits, facial dysmorphism, dental anomalies, sensorineural hearing loss, delayed motor and mental development, and growth retardation and has material basis in homozygous mutation in the CHSY1 gene.
Identifier: DOID:0050814
Synonyms: CHSY1-RELATED CONDITION; Preaxial brachydactyly syndrome, Temtamy type; TPBS
Parent terms: is a brachydactyly; is a autosomal recessive disease; is a intellectual disability; is a syndrome; is a Mouth Abnormalities; is a Deafness; is a Tooth Abnormalities
Evidence codes: IEA electronic annotation

Associated genes (1):
- Chsy (Chondroitin sulfate synthase): implicated via orthology, IEA based on CHSY1 (Hsa)
